Organism: Danio rerio
Source: Alliance of Genome Resources disease annotations
Evidence codes: IEA electronic annotation

Associated genes (3):
- mfn1b (mitofusin 1b): implicated via orthology, IEA based on FZO1 (Sce), Marf (Dme)
- mfn2 (mitofusin 2): implicated via orthology, IEA based on FZO1 (Sce), MFN2 (Hsa), Marf (Dme), Mfn2 (Mmu)
- mfn1a (mitofusin 1a): implicated via orthology, IEA based on FZO1 (Sce), Marf (Dme)

Disease: Charcot-Marie-Tooth disease type 2A2A
A Charcot-Marie-Tooth disease type 2 that has material basis in heterozygous mutation in the MFN2 gene on chromosome 1p36.22.
Identifier: DOID:0110155
Synonyms: autosomal dominant axonal Charcot-Marie-Tooth disease type 2A2; autosomal dominant axonal Charcot-Marie-Tooth disease, type 2A2A; CMT2A2A
Parent terms: is a autosomal dominant disease; is a Charcot-Marie-Tooth Disease Type 2A2
